Organism: Bos taurus
Source: Gene Ontology annotations
Aspect: molecular function
Evidence codes: IEA electronic annotation

Genes annotated directly (1):
- UPP2: enables, IEA

GO term: deoxyuridine phosphorylase activity
Catalysis of the reaction: 2'-deoxyuridine + phosphate = 2-deoxy-alpha-D-ribose 1-phosphate + uracil.
Identifier: GO:0047847
Parent terms: is a pyrimidine-nucleoside phosphorylase activity
